Organism: Drosophila melanogaster
Source: FlyEnrichr library GO Molecular Function 2018
Set type: genes annotated to a Gene Ontology molecular function

Genes (14):
Rbsn-5, PDZ-GEF, spri, nuf, cno, Golgin245, rau, Rilpl, GCC185, Rgl, GCC88, Sec71, Golgin97, Sec16

Gene list: small GTPase binding (GO:0031267)
